Gene list: gsk3b
Species: Homo sapiens
Database: Harmonizome dataset GeneRIF Biological Term Annotations
Description: glycogen synthase kinase 3 beta. The protein encoded by this gene is a serine-threonine kinase, belonging to the glycogen synthase kinase subfamily. It is involved in energy metabolism, neuronal cell development, and body pattern formation. Polymorphisms in this gene have been implicated in modifying risk of Parkinson disease, and studies in mice show that overexpression of this gene may be relevant to the pathogenesis of Alzheimer disease. Alternatively spliced transcript variants encoding different isoforms have been found for this gene.[provided by RefSeq, Sep 2009] (NCBI Entrez Gene Database, 2932)
Set type: biological term
Association: gene-biological term associations from literature-supported statements describing functions of genes
Measurement: association by literature curation

Genes (23):
- GAB2 (GRB2 associated binding protein 2)
- PIK3CG (phosphatidylinositol-4,5-bisphosphate 3-kinase catalytic subunit gamma)
- LZTS2 (leucine zipper tumor suppressor 2)
- APOE (apolipoprotein E)
- EPM2A (EPM2A glucan phosphatase, laforin)
- AKT2 (AKT serine/threonine kinase 2)
- BDNF (brain derived neurotrophic factor)
- CDK5R1 (cyclin dependent kinase 5 regulatory subunit 1)
- GSK3B (glycogen synthase kinase 3 beta)
- NEFH (neurofilament heavy chain)
- PAX3 (paired box 3)
- CXCL12 (C-X-C motif chemokine ligand 12)
- STK11 (serine/threonine kinase 11)
- MAPT (microtubule associated protein tau)
- GSK3A (glycogen synthase kinase 3 alpha)
- NOTCH2 (notch receptor 2)
- MTOR (mechanistic target of rapamycin kinase)
- LGALS3 (galectin 3)
- DEAF1 (DEAF1 transcription factor)
- MYCNOS (MYCN opposite strand)
- MYCN (MYCN proto-oncogene, bHLH transcription factor)
- CCND1 (cyclin D1)
- CTNNB1 (catenin beta 1)
